# positive regulation of protein localization to membrane

Organism: Macaca mulatta
Source: Gene Ontology annotations
Aspect: biological process
Evidence codes: IEA electronic annotation

Any process that activates or increases the frequency, rate or extent of protein localization to membrane.

Genes annotated directly: involved in, IEA (6):
- DSG3 (desmoglein 3)
- NECAB2 (N-terminal EF-hand calcium binding protein 2)
- PDZK1 (PDZ domain containing 1)
- PIK3CA (phosphatidylinositol-4,5-bisphosphate 3-kinase catalytic subunit alpha)
- PKP1 (plakophilin 1)
- PRKN (parkin RBR E3 ubiquitin protein ligase)

Further genes annotated to more specific terms (56):
- DLG1 (discs large MAGUK scaffold protein 1)
- PRKCH (protein kinase C eta)
- PRNP (prion protein)
- WNK3 (WNK lysine deficient protein kinase 3)
- AKAP5 (A-kinase anchoring protein 5)
- STX3 (syntaxin 3)
- STAC (SH3 and cysteine rich domain)
- WNT3A (Wnt family member 3A)
- ATP2C1 (ATPase secretory pathway Ca2+ transporting 1)
- CLN3 (CLN3 lysosomal/endosomal transmembrane protein, battenin)
- DSG1 (desmoglein 1)
- ZDHHC5 (zinc finger DHHC-type palmitoyltransferase 5)
- CNPY4 (canopy FGF signaling regulator 4)
- PGRMC1 (progesterone receptor membrane component 1)
- ITGB1 (integrin subunit beta 1)
- PRKACA (protein kinase cAMP-activated catalytic subunit alpha)
- PDPK1 (3-phosphoinositide dependent protein kinase 1)
- CNST (consortin, connexin sorting protein)
- MESD (mesoderm development LRP chaperone)
- RHOG (ras homolog family member G)
- LRP1 (LDL receptor related protein 1)
- LRP4 (LDL receptor related protein 4)
- EPHA3 (EPH receptor A3)
- TNF (tumor necrosis factor)
- ITGA3 (integrin subunit alpha 3)
- ARHGEF16 (Rho guanine nucleotide exchange factor 16)
- TREM2 (triggering receptor expressed on myeloid cells 2)
- NKD2 (NKD inhibitor of WNT signaling pathway 2)
- SQSTM1 (sequestosome 1)
- ARF6 (ADP ribosylation factor 6)
- LGALS3 (galectin 3)
- CIB1 (calcium and integrin binding 1)
- CD81 (CD81 molecule)
- RAMP3 (receptor activity modifying protein 3)
- CLIP3 (CAP-Gly domain containing linker protein 3)
- VIL1 (villin 1)
- RACK1 (receptor for activated C kinase 1)
- DPP10 (dipeptidyl peptidase like 10)
- EPHA2 (EPH receptor A2)
- PRKCI (protein kinase C iota)
- TNFAIP6 (TNF alpha induced protein 6)
- SPTBN1 (spectrin beta, non-erythrocytic 1)
- DAG1 (dystroglycan 1)
- PRKCE (protein kinase C epsilon)
- ATP2B4 (ATPase plasma membrane Ca2+ transporting 4)
- MUSK (muscle associated receptor tyrosine kinase)
- STAC3 (SH3 and cysteine rich domain 3)
- ACSL3 (acyl-CoA synthetase long chain family member 3)
- EGFR (epidermal growth factor receptor)
- PLS1 (plastin 1)
- RANGRF (RAN guanine nucleotide release factor)
- KIF5B (kinesin family member 5B)
- AKT1 (AKT serine/threonine kinase 1)
- AGR2 (anterior gradient 2, protein disulphide isomerase family member)
- GPER1 (G protein-coupled estrogen receptor 1)
- STAC2 (SH3 and cysteine rich domain 2)

Identifier: GO:1905477
Synonyms: positive regulation of protein localisation in membrane; positive regulation of protein localization in membrane; up regulation of protein localisation in membrane; up regulation of protein localization in membrane; up regulation of protein localization to membrane; up-regulation of protein localisation in membrane
Parent terms: is a positive regulation of cellular process; is a positive regulation of protein localization; is a regulation of protein localization to membrane
Regulates: positively regulates protein localization to membrane
Child terms with annotated genes: positive regulation of protein localization to plasma membrane (51); positive regulation of receptor clustering (6)
